GO term: regulation of mRNA 3'-end processing
Species: Gallus gallus
Database: Gene Ontology annotations
Description: Any process that modulates the frequency, rate or extent of mRNA 3'-end processing, any process involved in forming the mature 3' end of an mRNA molecule.
Identifier: GO:0031440
Parent terms: is a regulation of mRNA processing
Regulates: regulates mRNA 3'-end processing
Child terms with annotated genes: positive regulation of mRNA 3'-end processing (2)
Aspect: biological process
Evidence codes: IEA electronic annotation

Genes annotated directly: involved in, IEA (5):
- CSTF2 (cleavage stimulation factor subunit 2)
- CLP1 (cleavage and polyadenylation factor I subunit 1)
- CDK9 (cyclin dependent kinase 9)
- AHCYL1 (adenosylhomocysteinase like 1)
- CSTF1 (cleavage stimulation factor subunit 1)

Further genes annotated to more specific terms (2):
- CDC73 (cell division cycle 73)
- DHX36 (DEAH-box helicase 36)
